Transcription factor: Hoxb1 (homeobox B1)
Species: Mus musculus
Database: TransmiR v3, ChIP-seq

Level 1: binding at a predicted promoter (8):
- mmu-mir-101c
- mmu-mir-10a
- mmu-mir-3077
- mmu-mir-378d
- mmu-mir-6236
- mmu-mir-7023
- mmu-mir-7b
- mmu-mir-8115

Level 2: binding at a promoter supported by high-throughput data (1):
- mmu-mir-6769b
